Gene set: HOXA7
Species: Homo sapiens
Database: Harmonizome dataset JASPAR Predicted Human Transcription Factor Targets 2025
Description: homeobox A7. In vertebrates, the genes encoding the class of transcription factors called homeobox genes are found in clusters named A, B, C, and D on four separate chromosomes. Expression of these proteins is spatially and temporally regulated during embryonic development. This gene is part of the A cluster on chromosome 7 and encodes a DNA-binding transcription factor which may regulate gene expression, morphogenesis, and differentiation. For example, the encoded protein represses the transcription of differentiation-specific genes during keratinocyte proliferation, but this repression is then overcome by differentiation signals. This gene is highly similar to the antennapedia (Antp) gene of Drosophila. [provided by RefSeq, Jul 2008] (NCBI Entrez Gene Database, 3204)
Link: https://ncbi.nlm.nih.gov/gene/3204
Set type: transcription factor
Association: target gene-transcription factor associations predicted using known transcription factor binding site motifs
Measurement: association by computational motif search

Genes (1480):
AKAP17A, H4C15, COPS2, DDI2, OPN1MW3, H3C7, TUSC3, FCRLB, GABRA1, HYAL4, DUSP28, ZRANB1, CATSPERB, MYH4, TRAFD1, CCDC152, ZFP37, ITGA10, OR4K17, OR8I2, OR4N2, EFCAB3, UGT3A1, CPA5, HINT3,
FABP9, BUB1B-PAK6, OR8H2, SPTA1, GPHRA, SLC38A1, PP2D1, NNT, OR5AL1, GPR141, OR2T5, EYS, PLN, ETFBKMT, API5, NR2F2, OR8U1, IGSF5, DLC1, CYP7A1, LRRC69, ICE1, OR10AG1, YY2, TOX4,
STX19, ZNF117, ELMOD1, ERV3-1, HLA-DQB2, IFNE, ZFAND2B, MFSD11, TRIM6-TRIM34, AGR3, THEMIS, TRIM49D2, FABP2, UBA3, ENTHD1, FAABTP, PI3, SMR3A, PCDHB13, OR6C2, MGAT4C, PDE8B, PITRM1, TAX1BP1, ADH7,
TAS2R10, OR6Y1, LIPI, TRIM64, TAAR8, MSR1, LYG2, GRWD1, OR5AR1, GOLGA1, SSU72L6, OR2L5, DNAI7, OR4N5, CCR2, MRPL48, GMNN, OR10K2, TMEM225B, DOT1L, ZFHX4, STRADB, MAPRE2, CYLC2, HTR3E,
PGAP4, RIPOR1, SLC9A4, TVP23C-CDRT4, EHHADH, PRPS1L1, GNL3, OR1Q1, TSPAN6, DYRK1A, RBBP5, OR52A1, EVI5, OR4K14, KLHL10, IL5, ZNF519, SPATA9, ANKUB1, MAGOHB, SRI, DDX60L, LRRC70, OR2L13, OCLN,
NUBPL, LGALS9C, LSM6, JAK2, EPYC, SCN3A, PM20D1, OR2G6, OR10A3, OR2J1, HTR3B, OR5M3, MYPN, OR6N1, SLC25A46, SOX4, VCX3B, OR52E1, TMPRSS4, RGS1, KLHL41, SLC13A1, C6orf89, OR8S1, POSTN,
SLC5A12, CD163, FAM47E-STBD1, CLEC1B, P2RY13, IL23R, LYPLAL1, DCN, RBMXL2, OMD, ABCA10, GUCY2D, ASB14, CASP1, DMAP1, PCDHA6, CCNG1, OR6C6, S1PR1, GZMH, LEKR1, NEBL, GMNC, SLC15A5, ZMPSTE24,
ASB11, GABRR2, NPFFR2, TM9SF4, SGMS2, SPINT4, OTOL1, STEAP2, SLC22A7, GIMD1, CR1, NEU3, PCDHGB3, ENAM, PABPC5, MIURF, MEF2C, KRT24, OR4C6, RRAGB, GPR65, DDAH1, TACC1, RPE65, LDHB,
GPRC6A, NDNF, CERKL, DEFB114, GLMN, ARHGEF26, PMEL, CNTNAP2, SNRPN, PEX7, VPS72, FOXC2, DEFB130A, PDK4, CST8, FGF12, ETFRF1, ARTN, OR10G7, OR52J3, RBMX, PCDHB11, TMEM178A, MRPS35, IMPG1,
GOLGA8N, KRT28, OR4F15, RGS21, TAFA2, GRIA1, SMARCAD1, NPVF, GRID2, CLDN12, POLR1B, OR2L2, RNF20, OR4Q2, OR4M2B, PRR20E, PSMA7, TMPRSS11F, CFI, AGXT, COL5A2, KCTD6, WASF2, RBM14-RBM4, DEFB132,
WDR49, CNTN5, INVS, MMP12, CHGA, ZNF681, EFCAB13, HSPA1B, RIOK2, CADPS2, HFE, TSPAN13, PLCL2, LRRC19, FBXO38, DCAF8L2, TMEM156, SAYSD1, WFDC11, CHD1L, TM4SF4, PCDHB6, UGT1A5, TMPRSS11B, GLIPR1L2,
CHURC1-FNTB, SLC2A2, RTTN, STRIT1, PCDH18, POLR3B, OR9A2, OR8B12, CHRFAM7A, PLGLB1, DNAJB6, TTLL3, ARRDC3, DIRAS3, NME5, AKAP1, CCDC81, OTOA, SALL4, ZBBX, EIF4EBP2, OR9K2, RASSF6, CUBN, KIAA0408,
TBL1X, UBN2, MTR, NKAPD1, ZPBP, GPC6, ARMCX5, EIF3E, OTX2, UPF3B, MTAP, OR10A2, TVP23B, MSH5, HADH, KRTAP2-2, OR52N4, CDC42EP3, OR8J3, FAM204A, IGSF6, PCDHGA3, PFKM, RPL4, GLRX5,
OR5T3, OR1B1, FUNDC2, ACAD10, IL36RN, HTR4, GEMIN8, ANGPTL3, ALG13, CEACAM21, RNASEL, TECTB, MACC1, DSCAM, OVCH2, RNF133, AFF1, CRYGS, NAPG, HEPACAM2, OR4S2, PSMC2, DUSP12, SYK, OPN5,
ZNF585A, CSGALNACT2, ZC3HAV1, SELENOI, WDCP, BRD3OS, ITPRID1, TRIM51G, SLC38A6, KCNF1, MAGT1, PTPMT1, MGP, WDR11, ZNF596, PCDH10, CCL18, ANKAR, SEC11C, CARD6, TRPM3, KIAA0825, OR4C45, MPP2, CACYBP,
CLCN3, BMP4, OR4C13, CXCL8, SNX7, LMO1, CABLES1, AMTN, OR6C65, TRPC6, CASP4, CEP290, PCDHB3, OR51A7, OR4N4, PCDHA5, MLPH, ING4, SLC11A2, OPN3, MLANA, OR51M1, OR6C68, RBL1, TRPC7,
AK5, SMIM30, OR9H1, NDEL1, TSPAN19, ABCB1, LRRIQ1, KIF2B, FNDC7, HECA, ZMAT4, DTHD1, RBM33-DT, LRRC28, RNASE12, CNKSR2, KLHL8, KERA, WDR72, EXOSC3, UBASH3B, SPX, TRIM73, CRISP1, IAH1,
PAK4, UGT2A2, LECT2, ITGAV, COL14A1, SUGCT, ACSS3, FANCC, OR2L3, ERCC1, POLR3F, DEFB107B, OR5L2, DEFB110, PRKG2, LPAR4, TRPM8, FRMPD4, OR5I1, MSRB3, GYS2, LUZP2, ERMP1, OR4K5, OR4K2,
GFRA1, CXXC4, IMMP1L, OR5H6, LYRM7, PCDHB14, PTPRQ, IDO2, CDKL4, MIPEP, TRPC1, CMKLR2, C8A, ACSF3, PAPPA2, CYB5R4, ZNF727, SORBS3, SKA3, NAT9, OR8B8, IBSP, XIRP2, DCTN3, P2RY12,
HSD17B2, UBQLNL, PIK3C2G, A1CF, ADAM28, NEUROD1, CTIF, DHRS9, KRTAP4-9, PRR27, MYRFL, OR13D1, LOC100996750, OR10A4, TTC39C, TRPS1, KLRC1, COL4A2, CFHR3, IL31RA, PTP4A1, ITFG1, PRKCH, ZNF770, OSTN,
SHROOM3, CYLC1, FMO3, CSN1S1, CFAP73, DEFB130B, SSU72L5, SLC38A12, RFPL4AL1, SPRYD4, RFPL4A, WDR76, CACNG8, ETNK1, MFAP1, PMF1-BGLAP, CPNE2, OR4F17, NIPSNAP3A, TRIP4, OR10K1, TRAPPC3L, PCLAF, FUBP3, EFCAB11,
TDP1, APOL3, CDC14A, NLRP4, DEFB127, MYO1B, DTX3L, ANKEF1, TNFSF15, TRO, KBTBD11, SLC25A16, SHPRH, VWA5A, PCNX1, PPP1R2C, GOLGA8T, GOLGA8H, GOLGA8J, OR4L1, CD200R1, TAAR9, GJE1, OR5L1, OR2AP1,
ZNF536, DUXB, DNM3, GJA8, SCYL2, CLEC17A, ZNF124, FMO4, GPC3, PPIAL4E, UCHL1, FCER1A, SFTA2, SLC38A9, RGS18, IFNG, ADAMTS13, MC2R, OR4P4, GTPBP1, GIMAP2, KCNJ2, CRISP2, SLC26A3, REXO2,
CLEC3B, DMXL1, VSIG2, SPDYE8, DORIP1, CEP128, DSG4, OR2A7, LYRM9, OR4Q3, PCNX4, DRC8, ATP6V0D2, SMCP, DLGAP5, IFI35, ZNF674, BDNF, NUDT19, TDRKH, OR5K3, CYTIP, ZCCHC8, FASLG, INSL4,
OR8B4, RWDD2A, COPS4, OR10Z1, CPA4, DEFB134, CCDC28A, SZT2, FLCN, GHRH, MED8, PRPF18, NR4A2, OR5M10, BRI3BP, NUDT12, TMEM74, RNF103-CHMP3, SLC16A7, GPR158, SRFBP1, DDX42, USP26, AMBN, HEBP1,
CCR8, CXCL13, FLAD1, OR1S1, PENK, CRADD, LIMCH1, TRIM50, HNRNPM, STXBP5L, MIA3, KCNC3, KCNJ3, THAP6, SPINK7, SPINK6, PPP3R1, CDC7, OR51B6, RNF185, LAMA2, OR51E2, HEY1, FKBP6, MACROH2A2,
OR51C1, FTCDNL1, SRD5A3, PSMB1, FOXN3, COBLL1, INSL5, CTAGE8, SOSTDC1, PAGE5, DBR1, EED, POLN, APBB2, PSKH2, OR5D16, WDR41, PIH1D2, ZNF708, OR9Q2, PAG1, ZNF670, PRSS56, ZFP69, SLC24A4,
ZNF292, OR10G3, RAVER2, ANKRD44, VLDLR, PLXNA4, CMTR1, GNAO1, HAUS3, CA1, HSD3B2, SLC16A9, CRB1, CD40LG, CD1E, FCGR1A, LRRTM3, CTR9, BCAP29, OR6C3, KRTAP22-2, MTMR9, IL9, RB1CC1, TFEC,
IL38, RSPH4A, BAZ1A, SEMA4B, PRPSAP2, PCDHGA9, SEPTIN14, MRPL58, RARS1, KRTAP3-2, POLR3E, RAI1, CES5A, P2RY2, CWF19L1, GPX2, TRIML2, ZNF302, GLIPR1, AZIN1, SLC25A38, RMND1, CTSV, ROCK2, AICDA,
PDHX, SFRP4, NEDD1, SSR3, HOXD8, HOOK3, MAP3K13, PRAMEF12, SPANXN4, DAPK1, EBLN2, CTNNA3, PREX2, SBDS, KRTAP19-4, ABCG1, SULF1, MANSC1, TFAP2D, HTR2A, NBPF4, UGT3A2, ZKSCAN1, ACTR10, FZD2,
ANKRD33, CD83, FER, UBR1, IL17F, TMEM52B, HIGD1B, OR14I1, GALK2, PCDHGA12, OR5AS1, FGF7, DEFB105A, FAM110A, FNDC3A, PHF5A, TCEAL8, ENSA, KLHL28, TRIM42, PPP2R3C, RPL38, SGK3, ACTBL2, CEPT1,
PBOV1, KDM6A, ZNF718, OR2J2, EPC2, CABS1, MRPL50, KRTAP21-1, OR5K2, SCGB2B2, PDCD2L, OR2A42, AIG1, SEZ6, COQ10B, SLC26A2, ENPP4, COX4I1, CETN3, CPED1, RTCA, NAMPT, KIT, OR8D2, ANXA10,
OR4F6, NT5C3B, OR2A14, GZMK, OR6K3, ESR2, C1QTNF2, RARS2, ORC3, UTS2, FAM217A, DDX11, NTPCR, KIFAP3, OR10X1, OR52E6, GC, USP43, PKD2L2, OR2T8, A4GNT, YAP1, YPEL2, ZNF728, STATH,
NAXE, SLCO1B3-SLCO1B7, CCDC196, OOSP4A, DEFB109B, OR4N4C, CIMIP7, HEMK2, SCPPPQ1, DCPH1, GSDMC, KDM1A, ZNF300, FUBP1, SAMSN1, KRT32, KRTAP3-3, SLC38A3, IDI2, MAT1A, GABRR3, HTATIP2, WDR44, COPS7A, RGSL1,
HHAT, GLYATL2, PACRGL, TIGAR, IPO7, OR5AK2, SNTN, DNAJB4, LRRC39, TSHR, CCDC82, ANKH, UTP6, TERF1, RASSF7, TRPC5OS, BCAT2, C1D, LEMD3, COL15A1, EHBP1L1, C1QB, ATF7, GUCY2F, OR12D3,
TRIM74, GPR22, NOL6, TMEM100, MATR3, ZBTB41, JRKL, OR11H6, ATP6V1F, ZNF18, AKAP9, SLC22A14, ZNF99, WSCD1, TLE2, FAM174A, GPR82, RBMS3, NPIPB3, NPIPB4, TUBA4A, GPHN, RHNO1, IMPG2, SPATA21,
SYNPR, IARS2, LMNTD2, CWC27, AKNA, SPRY3, MRTFB, WASHC4, TEX46, SPICP3, KDSR-DT, TAF11L7, FKBP14, HLA-DMB, SMU1, OR13G1, DCD, GLRB, NFATC4, ACY1, RRH, PCDHGA7, HESX1, OR2M3, GLRX2,
HDAC1, ERMN, DEFB119, WFDC10A, AGBL5, BPIFC, ADAM20, HTN3, CREB5, XPOT, IQCB1, CENPF, REPIN1, CDC73, SPINK14, NUDCD1, SLCO1B1, HMSD, NME9, IQCJ, KRT23, ZNF664, UGT1A3, TMEM176B, LURAP1L,
COL4A6, COL4A5, TAS2R9, MYH15, PGC, PM20D2, GPR87, AP5M1, MTFP1, TMEM126A, SPRY1, MYH1, EIF4H, TUT7, AP2B1, MUC13, CDH12, SH2D4B, DCAF8, NSUN3, APOD, CYBB, WBP2NL, PIAS1, JAM2,
ZFC3H1, FAM9B, OR4C12, GJA1, GPR4, TRMT5, ZMYM4, MGAM, C1GALT1, OBI1, LARGE1, ETDB, DDX59-AS1, LRIF1, IFT88, FKBP1B, CASQ2, IL26, ELP4, ASXL3, ERVV-1, KLHL15, FANCB, HOXA4, GSTA1,
SMIM19, RIPPLY2, DCTN6, BROX, C8B, LRRK2, RNF125, CAPZA2, COX6C, FIBIN, MAB21L2, UTP14A, PROSER1, ARPP19, RPS6KB1, SCRN3, BPIFB6, MAP3K19, ZBTB8A, OXSM, OR10R2, CYSLTR1, LAPTM4A, BTNL2, PAMR1,
ARHGAP24, NANS, FLVCR1, PCDHGB4, COL28A1, OR2T12, MPZL3, TAF7, CELA2B, ZNF677, OR13A1, TYRO3, USP30, CYP2C19, TJAP1, TUBD1, OR10G9, OR10G8, DBF4B, ATXN7L3B, ANGPTL1, AMACR, LANCL2, ANKRD30B, CEP41,
DHRS2, ABRACL, TMEM167B, RNASE3, MRRF, DEFB105B, TENM3, TCEAL2, FBXL15, TMC1, DNAJA1, ACOT12, LMBRD1, CDK10, FAM216A, SEC24C, DTNA, CEP97, TMEM218, USP53, ADGB, TMEM63B, OR5F1, MYOM2, FCRL5,
ARHGAP11B, DLAT, APTX, DRAM2, ASB18, ZNF41, OR10A7, FDX1, TBX19, GLYAT, ZNF462, OR4C3, TMEM244, ZEB2, OR8A1, LRRTM1, LCE1F, ASB15, CFHR4, TIPARP, TAS2R7, TAS2R3, ANGPT2, CD300E, PCDHGA10,
IL12RB2, IFIT1, FIGN, SNX24, PRRG4, ATP12A, MSX2, SUMO4, STXBP3, FBXW10, OR6K6, MYOT, S100G, KRTAP15-1, ARFIP1, TNPO1, PYROXD1, RNF180, CFC1, DOK5, VDAC2, PRR23D2, MOSPD2, UFL1, HRNR,
MYH8, GPR34, C3AR1, RTRAF, GET1, SELENOK, SLF1, DMAC1, H4C7, PPP4R3C, LINC02610, ZNF892, CIRSR, CSNK2A2IP, ITGA4, ABAT, CFH, PHACTR1, GOLGA8B, ZNF830, RAB33B, KRTAP1-4, DHRS13, CFAP126, OR4D6,
PEX11G, INPP1, AGAP4, ARL13A, VSTM4, OSBP2, SERPINI2, DMRTA1, PATE4, ANKS4B, MAPK4, LMOD3, COX6A2, IL20RB, OR5H15, CNOT12, CXCR5, PNN, DNAJB13, TFAP2B, MBOAT4, GPATCH2L, HYLS1, APPL2, TBK1,
HSF2, FOSB, BPIFA3, TRIM23, BAG2, FZD6, ERP29, ANKRD1, ANXA1, KRTAP9-7, ZC3H11B, HOXB4, PPP4R4, ABCA5, SCN8A, NCK2, SLC39A12, SLC39A14, CAP1, LARP7, SLC35B1, TRIM40, MCOLN1, PNKD, KCNMB3,
FABP7, OR2J3, NME4, EPC1, LYST, TMTC3, RCBTB2, OR51G2, MAGEB10, GPR52, MYO3A, TSLIG1, EQTN, ZNF17, MIER3, ST8SIA3, TXLNA, PCDHA1, PCDHA4, PCDHB16, LTBP1, NXPE3, LRP12, JAGN1, OR51B2,
ARHGAP5, CDK7, COG6, MNAT1, RBM46, HIF1AN, ARHGAP18, SMC6, MRPS30, AP1AR, CWC22, VN1R2, KYAT1, CFAP65, VEGFD, TMEM268, PLPPR5, TOGARAM2, JHY, CFAP299, MTLN, SSU72L3, OR14L1, SPATA31G1, STARD3NL,
OR14J1, DLX1, CHCHD2, GSTA5, SCO1, SULT1E1, PCDHA10, UNCX, IL15, MS4A1, LRRN3, OR9I1, MPV17L, FYCO1, OR8H3, TRIM22, CLPSL1, MFN1, RNASE9, GPA33, GNG11, PCGF6, CR2, METTL2B, NDUFA8,
NBPF19, IFNAR1, CD200R1L, VANGL2, NKAPL, APOOL, CRYAB, SLCO1B3, OR7C2, TRPA1, SAMD9L, L3MBTL1, ASB4, KLB, CAPN7, FAM240A, KRT39, KRT35, OR8J1, UTP14C, KDM8, SDF2L1, DAZL, ABCA12, LYZL4,
ADRA1B, FOXG1, NR2F1, KANSL3, SLC39A13, ZBTB37, PPIAL4D, PPIAL4G, MOGAT1, MYL6B, CCT3, EHBP1, MEI4, FER1L5, CDC16, LIPJ, OR52D1, AKR1E2, ADPRH, ATF7IP, PCDHGC3, RNF182, BRIX1, TUBGCP4, MARCHF7,
FMC1-LUC7L2, ZSCAN5C, ARB2A, PPIAL4H, GOLGA8Q, GGA1, MGA, RAPGEF3, CHMP6, OR7A5, CRNKL1, GFRAL, PPIG, RBM27, MUC15, APBB1IP, ZNF620, KRT222, EHF, CMC2, GLYATL3, OR5T1, CLEC7A, OR2T11, CNBD1,
DEFB112, PRKG1, PMEPA1, IFI16, PLGLB2, CLCA4, BCAS4, ZBED3, NUP133, AGPAT5, GABRG2, GABRG1, MMP10, IL33, OR8K1, CD101, SNX12, ZNF619, CLEC2D, RNASE7, NMUR2, CLCN5, ERC2, RFTN2, BRINP2,
TNFAIP3, DEFB106A, ARHGEF10L, SERF1A, SERF1B, ADAD1, BCS1L, CD163L1, CUTC, ATP11C, ABCC9, TMPRSS11D, NEO1, TAS2R39, OR7C1, CSDE1, CXCL11, GHRHR, MON1B, POU2F1, ZNF444, RPS8, CLDN14, TNFRSF11B, PRXL2A,
GRAMD2B, MRNIP, MARCHF9, SPATA31F1, TMC5, TMEM252, QPCT, OR5B2, MRPL15, PHLPP1, MTUS2, TLR10, KLF7, KRTAP19-3, SEMG1, OR7G2, ZKSCAN2, FUT5, MMP1, MYCN, TNMD, OR4M1, OR5A2, SPAG6, IL18R1,
GTPBP8, PFDN4, GLIS3, OR4C11, HAUS2, OR12D2, ATP1B3, FFAR4, LRRC57, MRPL54, CRISP3, OR52H1, CARD18, TXLNB, OR11H4, CSRP3, PLEKHG7, OR5P2, MBNL2, RAB44, IFT22, LIX1, DTX4, SLC9A9, TBX6,
AASDHPPT, NPIPB8, LGSN, CSF1, RGMB, TMEM106A, SNU13, H2BC4, OR8J2, PLD3, CDCA4, DISP1, HSFY2, KRTAP8-1, SCTR, MUC21, OR4C16, WDR54, KIF20B, KLRC4, KDM3A, PIGA, REG3A, CAPN13, PA2G4,
OR2AT4, RUNX1, IQCF5, TMEM106B, SCYGR2
